Organism: Homo sapiens
Source: Harmonizome dataset GO Biological Process Annotations 2023
Set type: biological process
Association: gene-biological process associations from curated gene annotations
Measurement: association by literature curation

Genes (8):
- EMILIN1 (elastin microfibril interfacer 1)
- DDT (D-dopachrome tautomerase)
- CD200R1 (CD200 receptor 1)
- C5 (complement C5)
- AMH (anti-Mullerian hormone)
- UXT (ubiquitously expressed prefoldin like chaperone)
- CD200 (CD200 molecule)
- SLAMF8 (SLAM family member 8)

Set: negative regulation of macrophage migration
Link: http://amigo.geneontology.org/amigo/term/GO_1905522
